GO term: magnesium ion homeostasis
Species: Sus scrofa
Database: Gene Ontology annotations
Description: Any process involved in the maintenance of an internal steady state of magnesium ions within an organism or cell.
Identifier: GO:0010960
Parent terms: is a monoatomic cation homeostasis; is a inorganic ion homeostasis
Child terms with annotated genes: intracellular magnesium ion homeostasis (3)
Aspect: biological process
Evidence codes: IBA biological aspect of ancestor; IEA electronic annotation

Genes annotated directly (3):
- CNNM2 (cyclin and CBS domain divalent metal cation transport mediator 2): involved in, IEA; IBA
- CNNM3 (cyclin and CBS domain divalent metal cation transport mediator 3): involved in, IEA; IBA
- CNNM4 (cyclin and CBS domain divalent metal cation transport mediator 4): involved in, IEA; IBA

Genes annotated directly: involved in, IEA (4):
CNNM1 KCNA1 PTH TRPM7

Further genes annotated to more specific terms (2):
SLC41A1 TMEM94
